Organism: Mus musculus (genes given as human orthologs)
Source: Harmonizome dataset Allen Brain Atlas Adult Mouse Brain Tissue Gene Expression Profiles
Set type: tissue
Association: gene-tissue associations by differential expression of gene across tissues
Measurement: gene expression by in situ hybridization

High expression (639):
ITGB6 ULK3 EEF2KMT DICER1 ARHGAP27 CUTC SPINK5 AMHR2 IFNE TNFRSF13C LGALS12 ATXN7L3B TCEA3 IFI44L MAP1S PCDH18 NIPAL4 TFAP2E REV3L ASPM PKD1L1 RXFP3 RRM1 IL27RA ZBTB5
RNF186 NKAPD1 ARL5B TEX22 GALR1 GPR50 MAGOHB CCNJ ITGA10 TMEM190 SZRD1 KLHL36 LIMK1 AGBL2 SLC37A1 COX19 CPB2 THAP4 ADGRG1 KRT8 PUSL1 HOXA10 ZNF267 PSMG1 CPLANE1
PHF13 BAG2 HESX1 TLL2 TXNDC2 ORMDL1 RNASE2 CCDC39 TFR2 CALCR NAT8 YOD1 CREB1 ITIH1 SETD5 VWC2 ZMYM5 ANKRD2 OXT CNGA4 VAX1 PGRMC1 PROM1 RMDN2 SENP7
FGFRL1 TOPORS SHCBP1L HOXA4 GPX1 NTPCR EPO SPN CEP68 IPO9 COLEC11 TNFAIP3 FAM53C FTSJ3 CCT6B PIERCE2 AHCY SLC29A3 NT5C1B SLC67A1 PRPF38A NPB AMY2B ASCL2 TLR9
PRMT1 TRAPPC14 CYP1A1 ESR1 DDX19B GALNT5 PPAN MAP3K11 ARHGAP4 AGA MEMO1 CDH4 C9orf152 COMMD8 GALNS CISH A1BG MTX2 CHRM5 TRIM55 KLHL21 OR2T8 URI1 POLDIP3 MAMSTR
SART1 ADCK5 TNFRSF10A COL25A1 SCG5 TEAD2 TLX2 CEBPA FRAT1 KCNK16 GALC PLA2G4F RNASE13 SYCE3 CDK5RAP3 SIGIRR ATOH1 FBXL18 C4orf33 EIF4EBP1 MAGEH1 CTH ATP13A4 GRID1 ASB7
LRRC10 USP29 TCF3 TBC1D10C STAG3 PRRX1 SP4 TRA2B EFCAB9 GDPD2 KIFAP3 RD3 ANKRD65 GTF2H3 PACC1 ILDR1 GNB3 SPEF2 MARCHF7 STARD3NL ODAD4 PCDH8 HPF1 MMRN1 NEMP2
OR4K5 CYYR1 PATL2 ALPK3 EPCAM PLEKHA3 GTF3C2 NR5A1 TCEA2 RFXANK IFT74 DNAH1 CDC7 FRMPD2 COL6A6 NOTCH4 PRSS50 CCDC15 CRHR2 AVP SLC44A2 HSD11B1 ZBTB33 ARVCF GREB1
SPINT1 RSPH3 EDA2R ALDH3B1 CPA5 DDX55 ADAMTS1 ASIC3 RPL3L ZNF655 OIT3 C18ORF21 ERP27 RFTN1 KDM5A IRF8 BTLA CHD1 DEDD GJD4 CHD1L GNL3L GPR22 NAGS NUP205
MAGEL2 NKTR CFAP77 TMEM86A RABIF DSCAM PMCH GRTP1 CPSF4 CTXN2 CIRBP RBBP6 GRIK1 ICA1L SLC13A5 TARBP2 FEZF1 SHE VPS13C ERCC3 METTL1 IL10RB SEC61A2 BRD1 MFSD2A
CNN2 LPAR5 FKBP6 TMEM258 LTF NCR1 CES3 QPCTL GPR17 C17orf58 PHC3 NENF TMEM175 PPM1M FOXD4 TBCK LRRC15 HAP1 GEMIN5 IGFBPL1 GLG1 BIRC2 NUDT16 PRPF4 CD163
FSTL5 SGCG PIK3IP1 CLEC1B PPP1R14C RWDD2A DOCK6 MESD FSCN2 N4BP2L1 GPALPP1 FAIM TRH AMT DCP1B LTO1 CAPN6 PHRF1 KISS1R SLC17A9 HSPA13 TFCP2 GPX6 FOXF1 SGCZ
AQP8 ZIC4 ERG MCM4 PRF1 CASD1 UCN3 PDGFRA LGSN SH3BP5L ALOX15 NGB POU2F2 SMAD5 DNTT RAB9B REG4 LY96 SGSM1 B4GALT4 AKR1B10 BLOC1S2 MOSPD2 MYCL SEMA4F
LIN28B RER1 MEIG1 NPR2 NEU3 ZFR LMOD3 MRM2 TMPRSS15 GPR101 FBXO10 TBL3 NEUROG3 CCL24 USP27X NIPAL3 TMED1 ANKRD9 IQCB1 MMP7 SNX31 HMGCLL1 XRRA1 SIGLECL1 RRS1
OTOF COL22A1 CCNC BSDC1 DERL3 SLC30A1 CDHR5 CADM1 DNAJB8 ITGB3 PRPSAP2 MST1 TMT1A KAZN SERINC4 GART ADAM30 SMCO1 CPSF4L SBSN EPB41L4B ZNF112 SLC5A12 PPWD1 RAB31
GAD2 VCPKMT STOX1 DDX24 HOGA1 CYP21A2 TAC3 EEF1B2 PALS2 XPC GPR149 LAMA4 CDR2L RSBN1L CYBB P2RX1 TEDDM1 NASP ESR2 USP11 ZBTB34 XIRP2 UBE3A PCSK1 GABRQ
RAB8B TMEM119 PTBP1 SELP VSIG2 GPLD1 C19orf44 TOP3A RNPEP PAPLN BLCAP TDRD6 TLR8 MSLN GUCD1 TPMT CRTC3 FDX1 GP2 CPT1B NRXN1 MED11 NLRP3 SRSF1 SLC8A3
TSKU RDH12 N4BP1 SOX12 DNHD1 PLAC8 OR51I2 P3H3 CATSPERG SETD4 TENT5A PRPF19 ARL4A ECE2 KHDRBS2 PUS7 ANKRD1 DNAJB9 ACIN1 EXOC3L2 VPS72 SMC6 RPS23 PLCD3 WTIP
PYROXD2 FBXL20 RTL3 DYNC2H1 CD99L2 XBP1 DARS2 ASB15 ABCD3 TRPM6 ONECUT1 ST7 WDR33 MS4A5 NAA16 SCN7A SLC39A11 TGDS ALG6 NT5E IL4R HSD3B7 DMAC2L CCL4 ZNF846
MRGPRE FAM221B WNT16 SPINK8 PNMA5 BRWD1 TMEM106C CPSF7 AAMP YDJC POT1 DAP GIMAP8 PCDH17 SLC25A29 GAN TOX4 GABRG1 ZNF726 PRG3 CYP4F22 SLC35F4 CPA4 MOSMO KCNA5
SKA1 MCEMP1 CYP2J2 SPMAP2 EED FAM20B BMP10 SLC22A24 RAB27B SEC61G KIAA1328 KPRP RPP40 SURF4 PGR RASSF1 TUBAL3 GCH1 NAA30 PLA2G6 PGLS HCRT CD180 TP53INP1 ITGAD
CENPM SBF2 PRSS37 MNMIP1 VIP IFT27 SPINDOC AP4M1 PEX7 TMEM54 TMPRSS11A ZMYND19 MUC15 TRHR RAD51B RNASE10 CHAC1 FNDC9 TRIL SCP2D1 HNRNPH1 GNAI2 MAFK HNF4G CST5
FXYD6 DISP3 RIPK1 XPO1 NAPEPLD TAF9B CLCA2 NPHP3 PFDN4 CAPN10 HDGFL3 CRIM1 CEP170 BEX1 IFNA4 ALDOB C14orf180 BRINP3 ITIH3 UPF3B DEPTOR TMPO ERN1 GALR2 BPI
GPX3 CNOT10 SOD3 SDR16C5 CYB561D1 PLA2R1 TCF21 GLT6D1 ESYT3 ALX3 CTC1 SPCS2 FAM50A CAPZA3 SSBP4 ZDBF2 ATG4A MTIF3 EID2B EEIG1 WSB1 SSH1 TGM4 CSN2 CHAF1B
CCT5 NDUFAF8 PPP1R3A RHBG METTL2A CATSPER3 SLC1A4 TRIM66 MRNIP P2RY2 HAL TUT1 IBSP CD207 ZNF519 IFNLR1 SYTL4 RAB39B MOV10 CCDC138 SYPL2 KCNK4 PCDH19 SLIRP SSR1
CSPP1 PDS5B WT1 ADAMTS18 DDX50 ZCCHC18 PPP6C F8 FHL1 CDH23 BBX MORN1 FBXO47 KAT14

Low expression (585):
CD2, DNA2, ABCD2, TSEN54, MAGEB18, SOCS4, COPS9, MANEA, OSR1, CFAP221, B3GALT4, PTCD3, KIAA0825, OR2C1, XPO4, PINX1, FAF1, ASGR1, TNS4, OR5I1, KRT76, SLC25A37, ZNF317, MBD1, MAN2A1,
RAB3IP, MS4A1, PFAS, BLZF1, NCF1, IPO11, HERPUD2, BRI3, GNB5, USF3, YEATS4, PSD4, PACRG, IKZF5, STAG1, SGMS2, TRIM6, SIAH2, WDR44, ANG, ZBTB35, CDC42BPB, CLIC3, CRTAM, MYO1E,
ALG1, ACBD7, MLXIP, SEPTIN5, PODN, CPS1, ANTXR1, QRICH1, TBP, INTS6L, CAPN1, HSD17B1, UEVLD, GRAMD2A, PACSIN3, TPX2, MYBPHL, BRPF1, ERF, EDARADD, NFIC, ZAR1, USP44, TUBD1, UBE2D1,
DHDH, SUN2, MAPK13, SKIC2, HARBI1, RNF181, EXOC2, VTI1A, HMGCL, ATP6V1G3, OVOS2P, SIAH3, LOC101928761, BIRC7, ECM2, UNC119B, PRCP, LRRTM3, TEX55, UTP14A, TIPRL, PAQR3, XAF1, RGR, P3H2,
CCDC33, ZKSCAN3, MRPL55, NOX1, RNF182, ABHD6, KRT82, URB2, PDGFB, ZBTB10, GPHB5, SERF2, TOB2, PCDHGA6, UBE2G1, SLC36A3, KHDC4, PRKAG1, PHLDA2, GNA13, FBXW9, NAALADL2, PRADC1, SEC14L3, LTB,
STAB2, MRE11, TTC39B, HSPB2, SLC12A8, CYB5D2, KCNK6, SCGB1A1, MZB1, ABO, NR6A1, FBXO27, TMEM107, ANKRD33B, SP7, STARD13, ACOX2, TMPRSS5, LRRIQ3, OTOP1, AHNAK2, ADRA1D, TREML2, TCEAL5, PCCB,
TRIM33, TDRD9, ERCC6L2, LIG4, MYOG, YTHDF1, KCNG4, PDCD10, CDV3, UBAP1, KLHL31, PXMP4, LATS1, TMEM87A, CSTF1, LDLRAD3, ZNF341, ANKRD12, LRRC57, WDFY2, CNTRL, UBAC1, MIP, PTGIS, VAV2,
RPS6KA3, RAB11A, TMEM69, PCDHB16, TIMM21, KLHDC7A, AFAP1, ENO1, OAZ3, PATJ, ZC3H4, POLR1F, ZNF277, NQO2, SOX30, SMAD3, CRIPT, OR11A1, ACVR1, JHY, RBM46, CCDC174, MTHFD1L, DEPDC1, DUSP5,
GLRX2, ACKR5, LRRC34, SUPT4H1, TRIML1, FMR1, PPP3CC, TBC1D22A, ABCA6, GATA6, ADCY9, ARMC3, RNASEH2B, CCNE1, TOMM22, METTL24, OPA3, ZNF180, LAMTOR3, MKNK2, MEIOB, SOAT1, NIF3L1, EGLN3, FBXW7,
CCT8L2, UBE2Q1, TTC9, FBXL15, TNMD, TRAK1, RAB23, KLK14, DNAI1, BBOF1, G6PC2, C11orf87, NLN, GPR152, TIRAP, P2RX4, GPR150, FAAP24, INSR, PGS1, RGS14, PLPP6, MAGEA10, TMEM221, LATS2,
SLC24A4, C2CD3, KYAT3, ORC1, CFL1, ARHGEF37, HSPBAP1, LGI2, POP7, CACNB4, RBPJ, PYGO2, VWA3B, VSIG1, C1QTNF5, GPR151, NOTCH1, ABCB8, CCDC93, RDM1, RGS6, CLPB, OXGR1, KLF8, SORT1,
TMEM116, BNIP1, RHOH, TNFSF12, PDGFA, CALN1, ADTRP, DNAH14, ELP4, LRBA, RBIS, GARIN5B, GAB2, KIF1C, CIAPIN1, PABPC1, LRCH4, COLGALT2, ENPEP, IQCK, JAKMIP2, HEPH, CBX6, KIF20A, UBXN1,
FHIP1A, DIO3, BOP1, PAIP1, LRRC56, ITGA5, SEC14L4, ACY3, DHPS, WLS, CPA2, LRIG2, MCM5, SLC7A6OS, NAPSA, KRT13, FNTB, RAD52, TRIM47, PLS1, MAP1LC3A, PCYT1A, PEBP1, DPPA5, MYO5B,
SHPK, DTL, PAX5, RAMAC, EFCAB14, YPEL4, ARHGAP10, RGS7BP, HFE, TAF2, LRCH1, IFNGR2, KRT35, FBLN5, HSPB1, A4GNT, EHBP1, LRRC3C, MRGPRX1, CYP2S1, DUSP12, MCTS1, TRADD, MTUS1, IGFN1,
UTS2R, SLC17A7, DDX49, ZNF426, ST3GAL6, OSM, CCDC14, WDR70, CFAP119, GTF2E1, NUDT22, SUCNR1, TRAF2, TRIM16, IMPA1, PEAR1, HHATL, MFAP4, MOB3C, FGFBP3, H2BC7, CHCHD7, REPS2, SYNRG, ZNF326,
PI15, C8A, PRSS35, HEMK1, PRR29, ATAD2, RGS18, ZNF212, B4GALNT3, CFAP251, ZNF174, BAP1, GLRX3, DDX20, ACOT4, THEM6, PDE7A, IGFBP6, FAM228B, GRIN2A, MOCOS, IDI1, ARHGEF28, RTF2, GRXCR1,
RBKS, SLC37A4, CD177, ZNF780B, NFIB, LPIN3, ITGB4, POLRMT, SNF8, RIMS4, CFAP57, MED23, ZNF358, UTP25, SSTR3, APOBEC2, PRICKLE3, PPM1B, NPLOC4, GBP6, APAF1, EIF2A, TMEM230, TTLL6, KCNJ3,
TG, BACH2, FNDC4, GPR12, MTPAP, TAF1B, MREG, KCNJ11, TNNI2, MARK1, WASF3, OTOP2, GTPBP1, ARB2A, ARL4D, KRT77, NCAPD3, CCDC166, LPAR3, BTBD10, SCARF2, HOXC4, UNC50, NPAS3, GPAT2,
TAS2R39, ADCY1, COL14A1, TRIM23, LARP6, CYSLTR1, ARHGAP15, TAFA4, EIF2AK1, MINDY2, COQ8A, CNIH4, SYT5, SMCR8, TSNAXIP1, MICU1, CLEC12B, URB1, TNNC1, FSIP1, TMEM202, ASAP1, PSENEN, CCDC43, CDK5RAP2,
PRDX4, NKAP, PHPT1, COQ6, SESN2, SYVN1, CLEC4F, TESC, CNKSR1, ZBTB18, SAMM50, BDP1, MCM6, SMC2, CDC37, CBY2, ADAMTSL4, CACNG3, EPN3, COG6, ATP6AP2, RAB11B, TMCO4, CCNI, GPCPD1,
SNX17, SLC6A14, ZNF526, LOC101928220, BANF2, TNFAIP8, SDHAF3, YRDC, TEX26, PLEK, CPD, DLX4, RXFP4, BAG5, GXYLT2, GOLIM4, LHFPL6, FUT1, TTC23, DCLRE1A, SUCLG2, DIAPH3, PIH1D1, PLGRKT, ACTR6,
ACTC1, KDM8, SSTR5, HECW2, NKPD1, EQTN, SERTAD3, TEP1, GPAM, HHIPL2, NAIF1, APEX1, SNX12, DDX56, HS6ST1, CDCP1, ADGRF2P, ZBTB17, ZNF438, ODAD1, ARHGEF5, SORBS1, GDNF, KATNIP, DPH1,
STK39, SLC4A7, GNAL, MED24, SPIRE1, PGP, DLGAP3, KCTD14, LRRC61, BRAT1, FAM227B, MEX3D, CCDC42, ABCA5, JMJD4, CCNY, MOB1B, SLC16A1, PAXBP1, IFT20, RSRC1, SLC37A2, SLC3A2, MRO, IL10RA,
POLR2H, CKB, NRCAM, ZNF469, SMAD1, PRPH, S100A14, OR2V2, UMODL1, PRKCZ

Set: Anterior hypothalamic nucleus, central part
